Disease: Miosis disorder
Species: Homo sapiens
Database: DisGeNET, all sources
UMLS: C0026205
Class: Disease or Syndrome

Score 0.3 or more (1):
ADCYAP1

Score 0.1 to 0.3 (11):
STIM1, COL4A2, DDC, SIX6, PEX7, PHYH, AP3D1, DNMBP, HHAT, ORAI1, CHRDL1

Score below 0.1, mostly text-mined (8):
OPN4, FLT4, HTR1A, PLXNA2, POU2F1, SLC22A1, PKD2L1, PANK2
